# Neuroticism score 20127 raw

Organism: Homo sapiens
Source: Enrichr library UK Biobank GWAS v1
Set type: genes mapped to variants associated with a trait
Resource: https://www.ukbiobank.ac.uk/tag/gwas/

Genes (101):
ACVR2A, ARHGAP27, ARL17B, ARPP21, ASXL3, ATF4, BAIAP2, BBX, BLK, BMAL1, CAMTA1, CBFA2T3, CDH7, CELF1, CELF2, CELF4, CLDN23, CRHR1, CSMD1, CTTNBP2, DCAF12L2, DCC, DEFB134, DENND1B, DNM3,
DRD2, EIF4G3, ELAVL2, EML2, ERI1, EXD2, FAM110B, FAM120AOS, FANCL, FBXL17, FCF1, GALNT2, GLIS3, GNG12, GPM6A, GRID2, GRIK3, GRM3, GRM5, GRM8, HIVEP1, KCNA4, KLF11, KLHL1, LINGO1,
LSAMP, MAD1L1, MANEA, MEF2C, MSRA, MYO1H, NCAM1, NOS1, NR4A2, NTRK2, NUP160, PAX6, PCDH9, PLCL2, POU3F2, PRKCA, PTCH1, PTPRD, RASSF1, RBFOX1, SBF2, SCAI, SEMA3E, SIPA1L1, SLC44A5,
SLC7A11, SORCS3, SOX6, SPINK9, STAG1, STK24, TCF4, TENM2, TENM3, THRA, TLR4, TMEFF2, TMEM106B, TMEM256-PLSCR3, TNKS, TNXB, UBXN2A, VRK2, WNT3, XKR6, YLPM1, ZC3H7B, ZDHHC5, ZNF184, ZNF668,
ZNF804A
